Organism: Homo sapiens
Source: Harmonizome dataset TargetScan Predicted Nonconserved microRNA Targets
Set type: microRNA
Association: target gene-microRNA associations predicted using nonconserved miRNA seed sequences
Measurement: association by computational motif search

Genes (515):
BAP1 CD86 SLC38A1 PAPPA ALOX5AP RHCE NPR1 MTRFR ARL14 ASXL2 CCL28 CCNYL1 DHX32 FFAR3 MROH8 NKX3-1 CDY1 SELE BIN2 KCNH1 VASN SOST DMRT3 DCP1A BTLA
NIN RGS13 CDY1B DSG2 KIDINS220 RNF170 CHFR PABIR3 ZNF112 ST6GALNAC3 MAMSTR ADRA2A ZNF567 SLC35D3 WDR91 POGK RABL3 ELFN2 ALKBH1 MANBA CCL14 KRTAP8-1 KCNK17 CDC26 MMP13
ZNF770 CXCR2 TMEM61 RRP12 CDK18 LINC03122 IDO1 F7 DELEC1 ANKS6 CTDSPL2 TSHZ1 IGSF10 PRRC1 SLC35D1 FAM124A DPH3 MAN2B2 PREX1 ITPRIP NSUN6 IL13 SPTLC3 GLT1D1 COL1A1
PACSIN1 IFT22 DHX8 ZNF124 PSD4 TNFSF8 TOMM22 GEN1 OCA2 ITIH6 SLC25A46 SURF4 LILRA1 GYS2 TRIM48 HFE SUSD6 KCNG4 CRPPA AP5M1 LTA ZNF74 LOC100506422 DPYD CD101
ABO ARC VMA12 ADK NEUROG1 ASB14 MYOM2 G0S2 SOX10 POLQ CYP1B1 TTC39A SCARA5 GASK1B PIGV DSPP TENT4B SZT2 SNAI2 GFOD2 CHRM2 HEPN1 CHD6 CDKN1B ARL4D
ZNF195 ABCB10 SANBR NARS2 ZNF329 SERPINB11 YBX2 ADIPOR1 MTF2 HBS1L ANTXR1 MSI2 SEMA4A RSPO1 NSFL1C RIPK2 KCNQ4 F2RL3 PNPLA5 H2BW1 THSD7A NCMAP HSFY1 CASP7 OPN3
NHERF2 FETUB ZBTB43 PPP1R11 HSFY2 RAB3GAP1 NRAP FNDC1 C20orf202 DACT1 SPG7 SEZ6L CYP1A1 ENTPD3 MMD2 PRKRIP1 H2BW2 ANKS1A RFT1 LILRA5 CNTLN HSD11B1 CARNMT1 CYP27B1 FZD10
TMEM140 SLC6A4 ATOH8 RAPGEF5 CTPS1 ARL13A PRR34 TSHZ2 PDE8B CPLX3 METAP2 GPHRA LETM1 EEF2K KIAA1671 BBX ALOX12B UNC13B CHTF18 TBC1D20 SMYD4 CCDC127 LINC02693 C10orf105 IL21R
LMX1A WSCD2 OSBPL3 LRRC59 HECTD2 SLFN5 EMX1 NTRK2 PTPN3 KCNC1 SPON1 GOLGA7B NLRC3 FOXR2 SELENOO RYR2 TLR8 NR4A2 ZNF48 KMT2A MTMR7 CYP2W1 DNAJC8 PADI3 ZNF324B
RRS1 SMG6 SMIM7 TTC31 HECTD1 TMX4 CIAO2A SEC14L2 FGFRL1 BAG3 MEOX1 WDR48 HYAL1 LITAF TAL2 LRTOMT ABLIM1 SYT2 LARS2 VDR MEGF11 STRADA PPFIA1 RIC1 ZNF236
MAP1B ARHGAP40 NIBAN1 GPHRB MYO10 SEMA3A FCHO2 MAMLD1 PRAF2 RPRD1B WDR47 UFM1 GLI2 RNASE13 ANKRD13C ZMYND19 NDUFA11 KLHL7 CCDC152 KRT222 ZNF250 GDF11 ARMC7 ST8SIA1 ANO2
NDRG1 RNLS TEX22 CFAP70 RPP25 TBX18 GNG4 A1CF PFN2 VAMP1 EGFLAM LEPROTL1 SH3GL2 GSKIP EARS2 ZFAND2B BDP1 FYCO1 YTHDF2 NCOA7 TXNIP NSUN7 ELAC2 SEC11A SCAF8
NBPF11 SOFU1 FAM131C NBPF15 LRIG2 EHF SRGAP2 SLC35E1 IMPA1 CLEC6A MAPKAPK3 NOTUM KPRP ANGPTL8 TMEM203 ZNF500 PBLD EIPR1 FUT8 FAM180A MBL2 FSIP1 OVOL1 SLC45A3 TMEM232
ERN1 ABCC5 RGMA ENOSF1 MEOX2 AMN1 C1QTNF3 PIWIL2 TFIP11 UBALD1 ABCB8 CHRNA3 ADSS1 ZNF879 SLAIN1 FGF5 SLC25A27 DISC1 PRIMA1 ZC3H12C ACSS2 PSMB2 PPCDC NRP1 SMG9
PHACTR4 RNF150 HOXA13 SCML4 METTL14 CASP10 CNOT12 EPHB2 MTPAP FAM20C PSEN1 PHACTR2 MAPK10 CLIP3 MBD5 UROC1 PTPRB ASXL3 IL36RN CD80 DEPDC1 PAGR1 SMAD6 MYH15 SLC5A1
PRPH2 FBLN2 SLC39A2 WWTR1 RAB21 CCL2 VEPH1 DOCK5 DCP2 SIRPA CYRIA TSEN15 LYN ABCB1 CARD14 UBE2V2 DSC1 TGFBI APBA2 TCF21 NFATC2IP TMPRSS4 CTSC OXA1L B4GALT7
SAT2 POLD3 ZFP2 DYNLL1 S100B SLC36A3 SAMD4B PLEKHA8 UBQLN4 ULK2 TOM1L2 TEP1 IGFBP3 SSBP4 NEGR1 NIPA2 ERBIN FOXL1 CLEC16A SPOCK1 TFCP2L1 SCN2A ARHGEF15 CDNF ZBED1
DZIP1 CLEC3A UST SNX20 WDR33 SMLR1 BBOF1 CCL16 MCPH1 RAB29 PDZD9 HCLS1 CFAP44 SETX SH2D5 DEFB4B CCSER1 ASIC1 CARD18 KIAA0408 TCAP NFE2L3 GPR88 ZNF655 CD8A
NDUFA5 ZNF554 LACC1 ZNF658 DIPK1C ZBTB46 PLEKHG2 TCF3 IQSEC1 CERS1 TMEM268 UQCC1 ITFG2 AMACR PTPRQ PI4K2A TBC1D16 DNAJC24 RAP1GAP2 CD48 ADORA3 DEFB4A EYA1 GIMAP4 C17orf100
CYP3A4 CALCOCO2 TRMT9B SPRY4 SIGMAR1 MARCHF3 CCP110 TES SLC36A2 CUL5 ZNF671 ADAM12 MEF2C PAQR7 SLC39A3 SCYL2 TMEM229A CDK16 PPP1R14C LUZP1 TAT MMRN1 C3orf18 SMCO3 GTF3C4
MEA1 ST3GAL1 ACSF3 FBXL18 ZNF594 C3orf22 THEM4 MUC6 PSMA1 ZNF705D SMS DTWD2 GMNC STAC2 PRDM2

Gene set: hsa-miR-593
microRNA 593. microRNAs (miRNAs) are short (20-24 nt) non-coding RNAs that are involved in post-transcriptional regulation of gene expression in multicellular organisms by affecting both the stability and translation of mRNAs. miRNAs are transcribed by RNA polymerase II as part of capped and polyadenylated primary transcripts (pri-miRNAs) that can be either protein-coding or non-coding. The primary transcript is cleaved by the Drosha ribonuclease III enzyme to produce an approximately 70-nt stem-loop precursor miRNA (pre-miRNA), which is further cleaved by the cytoplasmic Dicer ribonuclease to generate the mature miRNA and antisense miRNA star (miRNA*) products. The mature miRNA is incorporated into a RNA-induced silencing complex (RISC), which recognizes target mRNAs through imperfect base pairing with the miRNA and most commonly results in translational inhibition or destabilization of the target mRNA. The RefSeq represents the predicted microRNA stem-loop. [provided by RefSeq, Sep 2009] (NCBI Entrez Gene Database, 693178)
Link: http://www.targetscan.org/cgi-bin/targetscan/vert_70/targetscan.cgi?mirg=hsa-miR-593
